HMGA2 (high mobility group AT-hook 2)
Homo sapiens, ChEA3 tissue library, pancreas

Content: genes co-expressed with the factor in samples of this tissue

Co-expressed genes (300):
TGIF2, NETO1, DKK2, FBLN1, RAB34, COL4A5, SSC4D, FRAS1, COL4A6, RTL1, CCND1, LIN28B, MEX3A, MEST, IGF2BP1, AGTR1, CBX2, TTYH1, IGLON5, MESTP1, NXPH2, DLK1, NRG3, RTN4R, HSD3B1,
ARID3B, TCF7L1, NETO2, LYPD6, RCC2, LDHB, PCDHB2, CCNJL, KDM5B, DBN1, FTH1P15, IGSF3, ATP12A, ARHGEF19, EPHA6, PBX2, KDM1A, SOX9, CTBP2, PLS3, FREM1, AJUBA, SLC22A31, L1TD1, CLDN6,
CDK2, ZNF738, TYRO3, RP11-174O3.1, E2F5, NLGN4X, SCUBE3, CENPVL1, RP11-141O19.1, COL18A1, PARD6G, E2F3, CAPN6, PURG, SLIT3, GPC6, SPMIP5, MPZ, NKX6-2, EPHB4, IGDCC4, FSCN1, ZNF532, LRRN1, NXN,
AMMECR1, TSPAN6, GALNT7, RCN2, TMEM200B, MARCKSL1, RP11-350D17.3, SLC2A14, NREP, MEGF10, ACTG1, GAL3ST3, BASP1, FANCI, COL26A1, MOXD1, PAPSS1, SERINC5, STK26, CCNJ, CRIPTOP7, IGF2, JPT2, FRMD4A, SBK1,
IGF2BP2, MFAP2, GNG5, NASP, HIC2, HMGB3, RNASEH1P2, IL6STP1, CLDN19, CNN2, MFGE8, AMOT, NT5DC2, HEPH, DNMT3B, CUX2, CALU, TRIM24, PCDHA12, ARID3C, PON2, TEAD2, CDH3, TMPO, HDAC2,
YAP1, E2F7, TCF3, ADAMTS16, CKAP4, LAMB1, LAYN, CBX1, LYPD6B, WWC2, NONO, ZNF702P, PLEKHA8, RP11-810H18.1, KLHL5, CD276, LINGO1, NFE2L3, GAS2L3, PLK4, EZH2, ZC4H2, SLC38A1, LBR, NSD2,
ATP11C, FZD7, FGFRL1, ADAMTS7, FZD2, MACROH2A2, PCDHGB4, NHLRC4, TCF7L2, PRTG, HMGN1, MID1, B3GALT1, QPRT, XXYLT1, LYPLA2, TMEM123, CDK16, MCM3, SOX11, CHRDL1, TMEM169, PLCD1, CBLN2, ZNF281,
ASXL1, AC009494.3, KIF24, SLC35A2, FBN3, DPY19L3, JAG1, ALX1, MSANTD3-TMEFF1, GPX8, LAMA1, PTPRG, GPR161, DUSP5, GGH, TRIM6, RNASEH1P1, NTN3, PRC1, FADS2, BUB1B, HTR1B, GUCY1A2, RAD54L, HYAL2,
TEDC2, NRK, GYG2, CBS, CCNF, SERPINH1, COL9A1, MERTK, CAVIN4, NACC1, LAPTM4B, TMSB15A, KCTD16, ANKRD1, RBBP4, FZD9, CKAP2L, MYBPC2, RHOU, PLEKHG4B, STMN1, ARSJ, AC243790.1, MDK, EFNA4,
SEPTIN8, GINS1, DYRK1B, TTYH3, SMIM10L2A, CABLES2, ADGRA3, RYK, SVOPL, SALL4, LMNB1, RMI2, DUSP6, KIF23, FZD5, DDAH2, NME4, DCX, B4GALNT4, CCNA2, SORD, MGME1, ZWILCH, TIMELESS, AADAT,
CDC25A, UNC5C, PHGDH, ANP32A, ART5, PTPN14, TRIM59, NHSL1, PRR5-ARHGAP8, UBE2I, KCTD5, SEPTIN9, PRKCI, PANK1, BIN1, BLM, ZBTB12, PCNPP3, ZNF286A, PDIA4, ENO3, TMEM35A, ADH5, SINHCAF, VEZT,
SMIM10L2B, TPGS2, PEDS1, KDM6A, ANOS1, AMHR2, CNTNAP2, SLC35B4, C19orf84, COL21A1, KIF11, SPINDOC, RCN1P2, SPAG5, TPX2, CRABP2, ELAVL1, RBMS1, PTN, CCDC60, UBTD2, SLC10A4, CFL1, ISYNA1, TNC
